46,XX gonadal dysgenesis
Homo sapiens, Orphanet rare diseases and associated genes

A rare disorder/difference of sex development characterized by a primary ovarian defect, either a failure of the gonads to develop or resistance to gonadotrophin stimulation which leads to premature ovarian failure (POF) in otherwise phenotypically female 46,XX individuals.

Identifier: ORPHA:243
Parent terms: is a 46,XX disorder of gonadal development; is a Rare genetic premature ovarian failure; is a Gonadal dysgenesis of gynecological interest; is a Rare female infertility due to gonadal dysgenesis; is a Rare non-acquired premature ovarian failure; is a Rare disorder potentially indicated for kidney transplant

Associated genes (12):
- BMP15 (bone morphogenetic protein 15): disease-causing germline mutation(s), PMID:15136966
- BNC1 (basonuclin zinc finger protein 1): disease-causing germline mutation(s), PMID:30010909
- FIGLA (folliculogenesis specific bHLH transcription factor): disease-causing germline mutation(s), PMID:18499083
- FSHR (follicle stimulating hormone receptor): disease-causing germline mutation(s) (loss of function), PMID:7553856 PMID:11889179 PMID:12571157
- MRPS22 (mitochondrial ribosomal protein S22): disease-causing germline mutation(s), PMID:29566152
- MSH4 (mutS homolog 4): disease-causing germline mutation(s), PMID:28541421
- NR5A1 (nuclear receptor subfamily 5 group A member 1): disease-causing germline mutation(s)
- NUP107 (nucleoporin 107): disease-causing germline mutation(s), PMID:26485283
- POLR3H (RNA polymerase III subunit H): disease-causing germline mutation(s) (loss of function), PMID:30830215
- PSMC3IP (PSMC3 interacting protein): disease-causing germline mutation(s), PMID:21963259
- SPIDR (scaffold protein involved in DNA repair): disease-causing germline mutation(s) (loss of function), PMID:27967308
- ZSWIM7 (zinc finger SWIM-type containing 7): disease-causing germline mutation(s), PMID:34402903
